Organism: Mus musculus
Source: ChIP-Atlas target genes
Method: ChIP-seq peaks within 1 kb of the transcription start site, averaged over public experiments; at most 1,000 genes are listed

Genes ranked by mean peak score (1000):
Lrpprc, Coa8, Bag5, Taf5, H1f2, Sspn, H3f3b, H1f3, Slc9a1, Anp32e, H1f4, Srp68, Ndufc2, Lrp6, Pbld2, Hnrnph3, Zfp512, Tatdn3, Nsl1, Mtf2, Mcu, Rpl5, Rdm1, Bacc1, Calm1,
Smim30, Sde2, H1f0, Gosr1, Drg2, Sfi1, Mtg1, Rpl26, Mrpl1, Mrps7, Gga3, Eapp, Tmcc2, Sppl2a, Rrp15, Vamp1, Alyref2, Dhx30, Mrpl39, Tbc1d8, Trp53rkb, Poldip3, Parp2, Rpl7l1, Slc25a39,
Rptor, Eef1ece2, Eef1akmt4, Alg3, Mrpl12, Gspt1, Tob2, Fam149b, Ecd, Ccdc88a, Ctnnb1, Acp2, Pigq, Yipf2, Timm29, Grcc10, Lrrc59, Msh6, Tex14, Sphk2, Rpl18, Tti2, Cep70, Psmd3, Pten,
Xtbd1, Klhl20, Tmed9, Por, Oat, Cdk5rap1, Znfx1, Gtf2h3, Eif2b1, Nsrp1, Rps28, Ndufa7, Hsp90ab1, Trip4, Sub1, Polr2a, Cbx5, Zfat, Rgl2, Dynlt2a2, Dynlt2a3, Depdc1b, Mrpl30, Mitd1, Acp5,
Clec12a, Utp14b, Acsl3, Pfdn5, Tefm, Kmt2d, Nme1, Txnip, Fyco1, Pcnp, Tcte3, Npas4, Ciao3, Snrpb, Mrpl44, Itpr1, Vps25, Hes6, Peli1, Uspl1, Adnp, Uba2, Mrpl58, Chek1, Trim56,
Urgcp, Mnat1, H2ac19, H2ac18, Nploc4, Srebf2, Lyl1, Ddx55, Ifrd2, Nup188, Dolk, Ccnc, Gabpb2, Eif3g, Clcn3, Ppp1r8, Palb2, Dctn5, Ttc9, Gtf3c6, Rps20, Snca, Mtres1, Rpl9, Lias,
Kat6a, Ermard, Dnajc11, Rps15, Cltc, Gtf3c3, Rbm34, Ermardl2, Mcl1, Dus1l, Uchl5, Ro60, Ier5, Nup54, Taco1, Gtf2b, Polr1has, Polr1h, Serinc5, Zfp560, Nmt1, Bltp2, Crlf3, Krr1, Agk,
Top3b, Mrpl21, Ighmbp2, Dffb, Cep104, Parl, Mterf4, Hax1, H2bc4, H2ac6, Nsfl1c, Mrps31, Wdr70, Ermardl1, Zswim6, Rnf187, Ulk2, Ncbp3, Rps6, Raly, Ube2z, Tank, Rbm17, Cstf1, Aurka,
Kdm5b, Cct4, Stx18, Dcp1a, Rpl8, Psmg3, Ints12, Gstcd, Tomm7, Asah1, Dmpk, H4c14, Adam19, Ubb, Wtap, Trap1, Pfkm, Ints14, Rad1, Brix1, Ap1g1, Ist1, Psma2, Mrpl32, Cyth1,
Bnip1, Arl15, Deaf1, Rad54l2, Ndufa6, Snrnp70, Eif2b5, Cpox, Aacs, Nfat5, Calr, Ddx56, Atad2, Rps17, Atp5mc2, Rrm1, Pkd2l2, Pcbp4, Opa1, Mfsd6l, Srp19, Ap3s2, Cops4, Fbxo15, Tfrc,
Limk2, Tob1, Smg8, Iba57, Polr2m, Snrpd1, Specc1, Slfn14, Sbno2, Trp53rka, Cbfa2t3, Gdi2, Chchd1, Rpl36, C1qbp, Btbd17, Scd2, Pofut1, Plagl2, Cct8, Plag1, Flt3l, Nup153, Zc3hc1, Rbbp5,
Scg3, Rps7, Ncoa4, Arhgef2, Smim14, Sugct, Mplkip, Gtf2f1, Tmx1, Rpl23, Mrnip, Psmd12, Dll3, Sowaha, Slc3a2, Ptcd2, Mrps27, Srsf2, Mfsd11, Map2k4, Bcl2l13, Usp21, Dpy19l4, Rps19bp1, Eif2b3,
Zfyve27, Mfsd2b, Ark2n, Slc40a1, Tmem80, Psmb2, Flvcr1, Med4, Rps3, Lsm14b, Mrps18c, Helq, Calm2, Snrnp27, Mgat1, Thoc1, Jtb, Htra2, Rps21, Naca, Fam110a, Psmf1, Ddb1, Cox10, Ddx46,
St7, Rpl10a, Nsa2, Gfm2, Vps72, Brca2, Rpl27, Rint1, Taf1d, Ddx5, Cep95, Bkgd, Mrm3, Glod4, Rps3a1, Rpl38, Snx17, Eif2b4, Ddost, Prr15l, Slc9a9, Rpl6, Tomm22, Hmgxb4, Rwdd1,
Sec22b, Mrps18a, Epor, Phf21a, Rom1, Tbcel, H3c14, Sar1b, Slc1a5, Ndufs3, Kbtbd4, Bcl2l11, Mrpl20, Rabep1, Eif4e2, Ppil4, Nyx, Fam204a, Ccdc57, Tab1, Nabp1, Arih1, Rpl29, Mzb1, Itgb7,
Wdr76, Mfap1a, Gne, Tmem86b, Tal1, Vps33a, Mrpl15, Aplp2, Tubd1, Rps6kb1, Svop, Gadd45gip1, Mettl9, Eral1, Mrps21, H4c3, Cd63, Eefsec, Pfdn2, Nit1, Rps16, Mettl25, Ccdc59, Matcap2, Pex3,
Adat2, Vamp8, Ndufa9, Pafah1b2, Clk1, Cmas, Aaas, Trim10, Rpl11, Zbtb37, Tbrg1, Brinp3, Acsf3, Mrps23, Psmc3ip, Nudt1, Slc29a1, Kcne3, Snrpa1, Paxip1, Plpp6, Spata6l, Orc5, Cd2ap, Mef2a,
Rnf115, Polr3c, Mtbp, Mrpl13, Artn, Birc5, Cdiptos, Cdipt, Aasdh, Odad4, Ppp4r3b, H2ac25, Exoc2, Nol11, Gpr155, Ssrp1, Apobec3, Polq, Rpl22, Phaf1, Ublcp1, Prxl2a, Vps13d, Ndufaf3, Commd2,
Bola3, Cited2, Timm44, Usp16, Zfp207, Washc2, Dph5, Zbtb49, Pbk, Lyar, Mtif2, Rbm8a, Haspin, Psmb6, Senp1, Ccdc174, Mapk1, Srsf1, Mib2, Epc1, Mrps10, Srfbp1, Tigar, Lmo2, Rabgef1,
Eef1akmt2, Fahd2a, Coq9, Ciapin1, Slirp, Nrp, Alkbh1, Zfhx3, Klhdc4, Ssx2ip, Ppan, Tmem39a, Erln, Rps10, Ndufaf1, Ube2v2, Nle1, Mrpl9, Gp1ba, Luc7l, Vps51, P4ha1, Rpl3, Tmem101, Ndufs7,
Hmbs, Cdc16, Smim13, Chrdl2, Rps19, Rad50, Wdr45b, Tars2, Bcl2l12, B230219D22Rik, Rpl28, Nufip2, Wdr36, Dhx33, Atf4, Spg11, Sema4d, Ccdc43, Alg8, Anln, Cth, Cpsf6, Tubg2, Gid8, Mpzl2,
Mrps35, Unc13d, Fut1, Ddx23, Cops8, H4f16, Ncbp2, Krtap4-25, Ncbp2as2, Prpf3, Tmod3, Pdss2, Rpap1, Mphosph10, Mcee, Kpna2, Cd164, Vars1, D17H6S56E-5, Ranbp3, Ppp4r3a, Abraxas1, Tsen15, Trir, Raf1,
Arl8b, Commd9, 2310057M21Rik, S1pr1, Eif5, Dhx32, Cfap54, Fam169a, U2surp, Rif1, Atp5mc1, Stoml2, Phyh, Atad1, Cipc, Isca1, Tmem203, Pradc1, Ndor1, Fgf21, Cct7, Ctdp1, Numbl, Trmt44, Foxr2,
Gnb1, Fasn, Clptm1l, Ccdc107, Wdr74, Cdk12, Tas1r1, Nol9, Med17, Tma16, Scrib, Fam133b, Notch2, Zscan25, Dcaf10, Mtmr2, Zfp653, Mybbp1a, Katna1, Dusp3, Nek4, Htt, Emc7, Caap1, Tnnt1,
Taf3, Uros, Rabl6, Rusf1, Ppil3, Nif3l1, Fra10ac1, Tnrc6c, Adprs, Rsl1d1, Slc72a1, Ssna1, Anapc2, Mcph1, Pdia3, Catsper2, Tbc1d7, Ranbp2, Urod, Sgpl1, Ranbp6, Zfp712, Steap3, Romo1, Nfs1,
Ccdc15, Psme3, Ndufa12, Lonp1, Catsperd, Tsfm, Hemgn, Edc4, Usp30, Srek1ip1, Cwc27, Tmem242, Ndufab1, H1f10, Psmd6, Sptb, Ttc4, H3c15, Cdc42, Vps4b, Sf3a3, Chmp7, Rnf6, Glo1, B4galt3,
Ate1, Ermp1, Ppox, Phf12, Tbl3, Cfap298, Ndel1, Zfp148, Acacb, Atp13a1, Rlf, Ccng1, Clns1a, Ankfy1, Ube2j2, Pdk1, Champ1, Gstm5, Necap1, Snx18, Sumf1, Trip11, Dstn, Ndufc1, Fbxl22,
Mrps2, Eef1a1, Clta, Pcid2, Mmadhc, Cul4a, Tmem229b, Polr3gl, Bptf, D030056L22Rik, Zcchc4, Ppp1ccb, Ppp1cc, Pkm, Npm1, Ccnl1, Nvl, Mtln, Susd2, Anapc1, H3c13, H2bc18, Ost4, Ctse, Zfp655,
Adamts3, Got2, Api5, Snrpc, Il1rl1, Dph7, Pheta2, Mfsd1, Arid1a, Nnt, Ptpa, Crat, Polr2j, Frrs1, Ankrd13c, Zfp1, Riok1, Cage1, Bcar3, Tomm20, Mfn1, Zdhhc3, Exosc7, Fem1b, Rpl10,
Chordc1, Crls1, Zbtb12, Sec13, Psmd7, Ttc17, Kdm1a, Nt5c3, Cwc25, Ambra1, Sec62, Tsc1, Zfp62, Tsnaxip1, Ranbp10, Rrp8, Psmg1, Ilk, Drg1, Senp5, Fancd2, Emc3, Utp3, Smpd4, Pkdcc,
Cdk10, Morc3, Atp5mf, Rpp30, Atp6v1h, Wdr11, Uba3, Vamp4, Tfap4, Gaa, Slbp, Fus, Ces2g, Zfp882, Uqcc3, Spryd4, Sf3b3, Rpl12, Lrsam1, Cog4, Plekhm3, Or10j3b, Hmgb1, Hspa4, Tti1,
Rprd1b, Rmi1, Hnrnpk, Glra1, Med27, Psma1, Fastk, Chd1l, Nudt15, Esyt2, Snw1, Krtap4-2, Ccnyl1, Dynlt1b, Gadd45g, 2810021J22Rik, Dnajc19, Cops6, Myo10, Wsb1, AW549877, Urb2, Taf5l, Rubcn, Btbd8,
Zscan22, Zfp189, Mrpl50, Tmed4, Parvb, Hars2, Hars1, Abl2, Gypa, Taf4, Ints6, Sik3, Acbd6, Rasal1, Ndufa10, 5730455P16Rik, Tsr1, Sgsm2, Exosc4, Styxl1, Mdh2, Tmbim4, Fbxw2, Ube3b, Timm21,
Prr12, Mettl22, Kctd10, Orai1, Snap47, Jmjd4, Exosc9, Ppp1r12b, Dhrs13, Ube2l3, Sec61a1, Rbm14, Gm21992, Srebf1, Nop2, Vps4a, Stxbp2, Clcc1, G2e3, Pus10, Dnajb4, Rfc4, Mob4, Cpsf1, Nob1,
Tmem222, Tmem214, Ppip5k2, Gin1, Zfp770, Trub1, Tmem208, Fbxl9, Amz2, Uqcrc2, Psmd4, Sin3b, Xrn1, Ywhag, Trmt10c, Gpam, Myadm, Dcun1d5, Idh1, Sco1, Adprm, Adpgk, Ift46, Tomm5, Stx16,
Eef1g, Ndufa5, Asb15, Nop14, Grk4, Endov, Art4, Rnf141, Rack1, Idh3b, Arrb2, Pcif1, BC003965, Tgds, Ybey, Mcm3ap, Yars1, S100pbp, Pomt1, Fnbp1, Atg101, Asph, Gpatch8, Clvs1, Psme4,
Ccm2, Pgm2l1, Taok3, Rbm39, Sec24a, Gnb2, Ndufb8, Rrn3, Thg1l, Arhgap29, Nuf2, Jpt1, Uqcrc1, Sulf1, Plcxd1, Gls, Ssbp1, Pigl, Ncor1, Fubp1, Fam162a, Mix23, Hmox2, Clca3a1, Smarcd2,
Nipsnap2, Cbx8, Zbtb47, Ehmt1, Adipor2, Appbp2, Rpf1, Ca1, Noc4l, Kmt2c, Ddx51, Utp25, Tbc1d14, Fignl1, Rrp1, Fkbp1a, AI467606, Aurkaip1, Actr3, Golga7b, Man1a, Tlnrd1, Farsa, Med28, Ankrd46,
Tfr2, Hemk2, Pigu, Mrpl3, Chd9, Surf6, Rps9, Net1, Cacng2, Rgs18, Tut1, Sugp1, Mau2, Krtap9-22, Tnpo1, Snx1, Spp1, Slc39a4, Heatr5a, Spns1, Man1b1, Gnpat, Fsaf1, Uqcrq, Dnmt1,
Cox7a2, Ythdf1, Cycs, 2310022A10Rik, Kctd5, Isy1, Kifap3, Rab11fip1, Oaz2, Ldb1, Eif3e, Ywhae, Tmem11, Zfp830, Gpatch4, Cct6b, Rpl13, Ppat, Paics, Elp5, Ctdnep1, Atg4d, Tbcd, Pex14, Ankle2

Factor: Tcf12 (transcription factor 12)
